Organism: Dictyostelium discoideum
Source: Gene Ontology annotations
Aspect: biological process
Evidence codes: IDA direct assay; IMP mutant phenotype

Genes annotated directly (4):
- DDB_G0277537 (phosphatidylinositol 4-kinase): acts upstream of or within, IDA PMID:37676004
- grlD (G-protein-coupled receptor family 3 protein 4): acts upstream of or within, IMP PMID:33268492
- pikD (phosphatidylinositol 4-kinase): acts upstream of or within, IDA PMID:37676004
- sac1 (hypothetical protein): acts upstream of or within, IDA PMID:37676004

GO term: response to Gram-positive bacterium
Any process that results in a change in state or activity of a cell or an organism (in terms of movement, secretion, enzyme production, gene expression, etc.) as a result of a stimulus from a Gram-positive bacterium.
Identifier: GO:0140459
Parent terms: is a response to bacterium
